Organism: Schizosaccharomyces pombe
Source: Gene Ontology annotations
Aspect: molecular function
Evidence codes: IEA electronic annotation; ISO sequence orthology; ISS sequence or structural similarity

Genes annotated directly (3):
- dpe1 (dipeptidyl peptidase): enables, IEA; ISS
- dpe2 (dipeptidyl peptidase): enables, IEA; ISS
- dug1 (dipeptidase Dug1): enables, IEA; ISO

GO term: metallodipeptidase activity
Catalysis of the hydrolysis of a dipeptide by a mechanism in which water acts as a nucleophile, one or two metal ions hold the water molecule in place, and charged amino acid side chains are ligands for the metal ions.
Identifier: GO:0070573
Synonyms: metallo-exo-dipeptidase activity; metalloexodipeptidase activity
Parent terms: is a metalloexopeptidase activity; is a dipeptidase activity
